Organism: Homo sapiens
Source: miEAA, miRPathDB GO Cellular component mature

microRNAs (1):
hsa-miR-34a-5p

microRNA set: ripoptosome
